microRNA set: canonical inflammasome complex (GO:0061702)
Species: Mus musculus
Database: miEAA, GO Annotations indirect mature

microRNAs (1):
- mmu-miR-7a-5p
